Ectopseudomonas mendocina ymp: curated Gene Ontology annotations
Source: UniProt-GOA
Evidence codes: ISS sequence or structural similarity

glycerol kinase activity (molecular function, GO:0004370)
- glpK (Glycerol kinase): enables, ISS

protein homodimerization activity (molecular function, GO:0042803)
- hemF (Oxygen-dependent coproporphyrinogen-III oxidase): enables, ISS

transaldolase activity (molecular function, GO:0004801)
- tal (Transaldolase): enables, ISS

glycerol metabolic process (biological process, GO:0006071)
- glpK: involved in, ISS
